epinephrine uptake
Rattus norvegicus, Gene Ontology annotations

The directed movement of epinephrine into a cell, typically presynaptic neurons or glial cells. Epinephrine is a hormone produced by the medulla of the adrenal glands that increases heart activity, improves the power and prolongs the action of muscles, and increases the rate and depth of breathing. It is synthesized by the methylation of norepinephrine.

Identifier: GO:0051625
Synonyms: adrenaline reuptake; adrenaline uptake; epinephrine import; epinephrine reuptake
Parent terms: is a transport
Aspect: biological process
Evidence codes: IDA direct assay; IEA electronic annotation; ISO sequence orthology

Genes annotated directly (3):
- Slc22a1 (solute carrier family 22 member 1): involved in, IDA PMID:9776363
- Slc22a3 (solute carrier family 22 member 3): involved in, ISO
- Slc29a4 (solute carrier family 29 member 4): involved in, IEA; ISO
